# EMX2 (empty spiracles homeobox 2)

Organism: Homo sapiens
Source: ChEA3 tissue library, retina
Content: genes co-expressed with the factor in samples of this tissue

Co-expressed genes (300):
GRHL2, GCNT3, SHOX, ATP10B, LAIR1, MACC1, ABO, FAM180B, DNASE1L3, TMPRSS13, SLC11A1, FFAR4, BTNL9, UGT1A1, RP5-1000K24.2, CLEC1A, DGKG, SCML4, SHE, NHSL2, RP11-402K9.1, GGT6, ATAD3C, ANKS4B, TAC4,
TMPRSS11BNL, AL596220.1, KCNJ5, PLA2G4D, PKHD1L1, ANKRD20A3P, SYCP1, SHISAL2A, ARL11, ZC3H12D, LRRC74B, PCDHB1, RGS13, RHOH, OTOA, ACP3, IKZF3, CFAP251, KIR3DX1, CLEC7A, C5AR1, RP11-15G8.1, ITIH6, NOS1, HP,
MCM9, ITK, PLA2G7, KIAA2012, TCAF2, DUX4, NLRP11, FAM153B, AC004980.9, RPL3L, ASB4, MEFV, LPAL2, OR7A5, MS4A10, GPX6, CAPS, ANKLE1, SUCLG2P4, LHFPL5, ABCC9, AGBL1, TMEM78, POTEC, MUCL3,
EFCAB11, RP11-307A17.2, SERPINB11, CD226, COL28A1, ACSM2B, LRRC77P, RP11-58E21.1, MS4A2, ALPK1, ACSM5P1, NECTIN4-AS1, USHBP1, HLA-DQB1, GOLGA6L7, TECRL, C10orf53, TMEM213, PRKCH, GLIPR1L2, ADGRF1, CTD-2521M24.4, CTC-281F24.3, CATSPERB, OR11A1,
RP11-74M13.4, SIGLEC10, ADAM29, HYKK, RP11-9J18.1, RP11-15J10.8, CCDC162P, AC079753.4, AL354828.1, PPP5D1P, SLC19A3, LST1, IL36B, AC073065.3, UGT2A1, PPIAL4G, ATP5MGL, KLHL6, VWA3B, TPH2, AC156455.2, CCL5, RP11-169D4.4, SLC2A5, ANXA13,
OR1C1, CCT6B, CORIN, MROH7, COL6A5, FBXO24, KLK2, GDPGP1, EPPIN, HMGB1P17, CHST12, CPN2, KLRK1, HACD4, AL049794.1, STRC, CYP4F3, TARM1, GOLGA2P11, IL12RB1, RP11-44F14.1, APELA, AL356289.1, ST13P12, ADGRG2,
C4orf36, IDO2, TLR7, LMNTD1, PCDHA4, FAM221A, AC079248.1, ARHGEF38, AC016712.1, MGAT4C, DPPA4, GTSF1, SKINT1L, RP11-368M16.3, CYP4F8, SLC35E3, SHC4, MYCBPAP, CLEC2B, UGT2B15, PLIN5, KIF6, RP11-386I23.1, TMC2, ADCY4,
MARVELD3, RP11-229P13.2, NXNL2, HLA-F, SPP2, MTND5P14, CD180, KRT26, CYP4F11, ADGRD1, SLC38A6, USP17L11, C2orf81, FAM153CP, OR7E94P, HSP90AB7P, IGFL2, CD84, ANKRD20A19P, FCN1, CD1A, DIPK2B, GLRA3, RP11-167N24.3, FFAR2,
DAPK2, OLR1, ACKR2, OPRM1, CEACAM22P, SPINK9, NAALADL2, WHAMMP2, AP002962.1, GNRHR2, SLC14A2, GBP5, LINC02898, RP11-551L14.4, BST1, C1orf167, RNF125, MOGAT3, LCN15, TNFRSF9, TMEM236, PTGIR, MGAT4EP, ADAMTS4, TIE1,
CYLC2, MARCKSL1P2, TOPAZ1, LRRD1, SPC25, NANOG, MX2, ELAPOR1, IQCF3, B4GALT4, RP11-44D5.1, DYNAP, LDHAL6CP, MTCO3P17, TNFRSF1B, SPATA17, KCNMB1, RP11-568K15.1, MMRN2, FAM124B, TOGARAM2, TRPM8, CCNYL2, RP11-286N22.8, MTND6P14,
REXO1L1P, ADH4, ANKEF1, C5AR2, CTCFL, MTCO3P13, ENPP7P8, BCL2L15, PIK3C2G, RP11-159F24.2, SULT1C5P, YWHAQP5, AL138479.3, PRRG3, ABCA9, HERC2P5, ALG11, DNAH12, TPTE2, KLF8, MARK2P4, SPATA2P1, FCGR2B, CYP1A2, EXOC3L4,
XAF1, MTND1P22, HLA-DPA1, HTR3B, IFIT2, CHST6, RP11-153M7.3, PDE11A, ARHGAP15, DNAH3, RP11-2I17.1, HAVCR2, ZNF556, MRPS17P1, HERC2P8, HTN3, CA5A, RP3-499B10.3, CFAP54, GRAMD4P3, KCNE4, SLC9A4, CCDC122, MTCYBP16, APOB
